nuclear membrane disassembly
Bos taurus, Gene Ontology annotations

The controlled breakdown of the nuclear membranes, for example during cellular division.

Identifier: GO:0051081
Parent terms: is a membrane disassembly; is a nuclear membrane organization
Aspect: biological process
Evidence codes: IEA electronic annotation

Genes annotated directly (2):
- AKAP8L (A-kinase anchoring protein 8 like): involved in, IEA
- PADI4 (peptidyl arginine deiminase 4): involved in, IEA
